Disease: Stable angina
Species: Homo sapiens
Database: DisGeNET, all sources
UMLS: C0340288
Class: Disease or Syndrome

Score 0.3 or more (3):
- TLR4 (toll like receptor 4)
- MMP9 (matrix metallopeptidase 9)
- TNF (tumor necrosis factor)

Score below 0.1, mostly text-mined (141):
PLA2G15 ACSS2 ACCS IL6 APCS CRP SH2D1A CD28 CYP2C19 PLA2G7 CAD CD14 ACE IFNG IL17A MMP2 SERPINA5 CCL2 TIMP1 P2RY12 APOE FABP4 FGF4 IL18 PLXNA2
PTX3 CX3CL1 TGFB1 TLR2 FGF21 FETUB PCSK9 ENHO MIR155 ADM ADRB1 AHSG ALDH2 ANGPT2 APOA1 ARG1 BDNF VPS51 CD80 CD44 CDH2 CHI3L1 CNR1 COL3A1 CTSS
CX3CR1 DAPK1 DECR1 DNASE1 EDN1 EGFR F3 FCGR1A GP1BA HP ICAM1 IFNA1 IFNA13 IGF1 CCN1 IL1RN IL2 IL2RA IL4 IL5 IL7R IL10 CXCL10 ISG20 ITGAM
LCN2 LGALS3 LGALS3BP MMP3 MMP12 MTHFD1 MVD MYD88 NDUFC2 NFKB1 NOS2 NPY TNFRSF11B OXCT1 SERPINE1 PAPPA PCYT1A PECAM1 SRGN PTHLH REN S100A4 CCL5 CXCL12 SELL
SELP STAT1 TNNI3 TNFSF4 VIP VWF XRCC1 CXCR4 CYP4F2 HYAL2 TNFSF14 TNFRSF11A IL32 ADAMTS4 KLF2 CXCL13 HPSE ADAMTS7 PTPN22 FOXP3 GP6 UBAP1 ISYNA1 IL17D DGCR8
APOM MYDGF RETN MLIP IL33 NLRP3 IL27 MIR122 MIR126 MIR182 MIR21 MIR210 MIR34A LINC01672 AK6 CERNA3
